Gene set: Escherichia coli Infections
Species: Homo sapiens
Database: Enrichr library DisGeNET
Set type: genes associated with a disease
Resource: https://www.disgenet.org

Genes (36):
ABCB1 APCS ATG16L1 BPI CCL4 CXCL8 CYBA CYBB DBA2 DYM FCGR1A HIF1A HMOX1 IL10 IL1A IL1B IL23A IL6 INTU KLK3 LTF MCHR2 NCF1 NCF2 NR3C2
PLA2G1B PLB1 PRKCZ SERPINA1 SLC16A1 SOD2 STK38 STK4 TLR4 TNF YWHAZ
